Relations of Homo sapiens SRARP in curated interaction databases, through Pathway Commons

SRARP interacts with APP (BioGRID) [PMID 21832049]; BANP (IntAct/BioGRID) [PMID 32296183]; FNDC3B (IntAct/BioGRID) [PMID 32296183]; HARS2 (BioGRID) [PMID 33961781]; NRF1 (IntAct/BioGRID) [PMID 32296183]; QRICH1 (IntAct/BioGRID) [PMID 32296183]; SLC4A2 (IntAct/BioGRID) [PMID 28514442, 33961781]; TOMM22 (BioGRID) [PMID 31536960]; WFS1 (IntAct) [PMID 32814053].